Organism: Danio rerio
Source: Alliance of Genome Resources disease annotations
Evidence codes: IEA electronic annotation

Associated genes (1):
- ttc8 (tetratricopeptide repeat domain 8): implicated via orthology, IEA based on TTC8 (Hsa)

Disease: retinitis pigmentosa 51
A retinitis pigmentosa that has material basis in mutation in the TTC8 gene on chromosome 14q31.
Identifier: DOID:0110398
Synonyms: RP51
Parent terms: is a retinitis pigmentosa
